Organism: Mus musculus
Source: miEAA, GO Annotations indirect mature

microRNAs (59):
mmu-miR-764-3p, mmu-miR-1896, mmu-miR-5103, mmu-miR-181a-5p, mmu-miR-669n, mmu-miR-344e-3p, mmu-miR-3066-5p, mmu-miR-331-5p, mmu-miR-453, mmu-miR-34b-5p, mmu-miR-466q, mmu-miR-669a-3-3p, mmu-miR-17-5p, mmu-miR-1912-3p, mmu-miR-342-3p, mmu-miR-181b-5p, mmu-miR-669a-3p, mmu-miR-193b-3p, mmu-miR-871-5p, mmu-miR-362-3p, mmu-miR-3470a, mmu-miR-129-1-3p, mmu-miR-434-3p, mmu-miR-3064-5p, mmu-miR-5098,
mmu-miR-7a-5p, mmu-miR-669o-3p, mmu-miR-26a-5p, mmu-miR-129-2-3p, mmu-miR-129-5p, mmu-miR-377-3p, mmu-miR-210-3p, mmu-miR-340-5p, mmu-miR-3085-3p, mmu-miR-878-3p, mmu-miR-301b-3p, mmu-miR-494-3p, mmu-miR-181d-5p, mmu-miR-541-5p, mmu-miR-132-3p, mmu-miR-546, mmu-miR-126a-5p, mmu-miR-592-5p, mmu-miR-7b-5p, mmu-miR-665-3p, mmu-miR-425-5p, mmu-miR-3057-5p, mmu-miR-325-3p, mmu-miR-181c-5p, mmu-miR-1843b-5p,
mmu-miR-193a-3p, mmu-miR-758-3p, mmu-miR-706, mmu-miR-329-3p, mmu-miR-410-3p, mmu-miR-15a-5p, mmu-miR-1843a-5p, mmu-miR-688, mmu-miR-344d-3p

microRNA set: hydrolase activity (GO:0016787)
